# IKZF2 (IKAROS family zinc finger 2)

Organism: Homo sapiens
Source: ChIP-Atlas target genes
Method: ChIP-seq peaks within 1 kb of the transcription start site, averaged over public experiments; at most 1,000 genes are listed

Genes ranked by mean peak score (1000):
INKA2, DDX20, CENPM, ATAD2, MEF2C, YWHAB, NSUN6, ARL5B, PPFIBP2, MATR3, ZNF408, ARHGAP1, INTS4, RTF2, EPHB1, CCDC107, B3GALNT2, CDC50A, SPECC1, RBSN, LRRC8B, MICU1, CEP192, RAD52, HRH2,
TCF4, TPR, ODR4, LRFN4, IL2RB, TBC1D22A, LYSMD3, DENND4A, VWA7, NME1-NME2, NME1, ERICH6, SLC25A32, DCAF13, TBC1D30, TTC21B, RIC8B, ARFGEF2, RAB4B, HEXB, SMG1, GGT5, NPHS1, SIRT1, PAK4,
PALD1, SLCO4C1, LRP6, CACNA1C, LMNA, STARD4, HEXIM1, PAXBP1, POLR3G, MBLAC2, ZBTB4, POLR2A, KDM3A, ATP5MC1, RARG, PA2G4, ODAD1, POFUT4, AGFG2, RASGRF1, TSLIG3C, INTS9, HMBOX1, ELMO2, ZFP14,
CCNI, GPR158, FAF1, UPF2, SPG21, STX4, COMMD4, ZCWPW1, MEPCE, GRPEL2, PRKAR1A, RIMOC1, AFTPH, EMC4, CCDC59, ZMYM6, DOCK10, P3H3, MMUT, CENPQ, PLAUR, BIRC2, SPAG9, SMIM14, TMSB10,
TMEM161B, NUP188, DOLK, BAG6, MSL2, ME1, LCK, ARRDC2, HPSE, PTP4A2, OGG1, NKIRAS2, DNAJC7, YBX3, IFNAR1, RC3H2, TOB1, CNTROB, TNIK, RNF187, TMEM91, BHLHE40, CCDC106, MACIR, DGLUCY,
TMEM18, FBRS, NRG2, HOMEZ, SMPD1, RRM2B, SLC41A2, CNDP2, NIBAN1, ZNF687, TRADD, FBXL8, ZNF524, FIZ1, MINK1, TMT1B, NADK2, WDFY2, ZNF576, IRGQ, PRRC2B, MUC1, EIF4ENIF1, ST6GAL1, PSPH,
DNAJC21, CCT6A, LCA5, PDE1B, AVPI1, LOC101927572, ALKBH6, DTNA, CHID1, MSRB2, MT2A, GPAM, VEGFA, HIBCH, EXOC6, AIF1L, ORC4, MBD5, NAV2, RNF24, RUVBL2, PHLDB1, GYS1, HNRNPUL1, PGBD5,
MALT1, NDEL1, CDK17, ACTL6A, DLK2, CASC3, N4BP2L1, FAM86B1, FBXW8, TMEM52, CCL4L2, CCL4, GNS, TFAM, RAD50, CYB561A3, PRR14, LOC100421372, HSPA14, CDNF, RPS6KA5, DSTYK, SMG6, CHRNB4, YME1L1,
ITPR3, ATP2C1, DIAPH1, ZNF292, POLR3F, DZANK1, CAMK2D, ARRB2, ITPR1, GTF2H4, FLOT1, GCLM, NUF2, SEC22C, CAND1, H4C2, NRL, DCAF11, RGS3, SUFU, SGCG, FBH1, ANKRD16, SEC14L1, FNDC3A,
CREBL2, PSMC4, ZNF383, PPFIA3, C19orf73, CYLD, SEMA4F, EOLA1, SVOP, SRFBP1, POLI, PPME1, C2CD3, TMEM39B, UBE2B, CDKL3, RLF, TLR5, TMEM217, TBC1D22B, GNPNAT1, EGR1, EDC3, PLD3, CACTIN,
ZNF410, INTS13, FGFR1OP2, MRPL55, IL6ST, KRCC1, GUK1, GBA1, KCTD2, ATP5PD, LARP1, HMGA1, TCF3, TDRKH, GPR137, SSH2, HSPE1-MOB4, HSPE1, HSPD1, GCNT1, MEGF8, ZFYVE26, SNRPA, ACTMAP, FBXO4,
EMX2, PARS2, ZFP69B, KCNJ4, MYPOP, RSU1, ZNF557, STRADA, DBNDD2, FAM174C, DARS1, C1QL2, SLC36A4, UBE2Q1, ANKRD26, GAN, ARMH4, LOC102724594, U2AF1, DPF1, TAGLN2, BMI1, SECISBP2L, LOC101928764, DYRK3,
UAP1, FAM117A, ATG101, IGBP1, ZNF33A, WDR48, SCN11A, NPAS1, KSR1, PRKCSH, ODAD3, OSBPL1A, EMSY, ERG, USP37, SNAP29, PI4KA, CNOT9, RASA3, CCDC97, QSOX1, KBTBD7, ALDH3A2, TGIF2-RAB5IF, TGIF2,
BNIP2, USP32, NIPSNAP1, GPN3, FAM216A, ZNF790, EIF4G2, NKTR, EFHD1, SPN, DDI2, FRAT2, UBA52, TUBA1A, NR2F2, POLG, ZNF571, ZNF540, KCNK5, LOC388282, IGDCC4, KCTD9, CDCA2, GTF2IRD2B, BIRC3,
PLD1, NPEPPS, ESYT2, CRTAC1, DRG2, ITGB2, ITGB3BP, EFCAB7, GANAB, YTHDF2, PLA2G15, NDFIP2, TRIM5, PCSK1, NUP153, ESR1, UACA, SYNPO, TMCC2, ASCC3, PEA15, POMP, CEP83, ATP2B1, NIBAN3,
MTMR14, SNAPC2, ZNF76, MCM7, AP4M1, DCP1B, CNOT6L, SYPL1, SSBP2, TPT1, MX2, CTDSPL2, TARS3, PGM2, CNOT2, USP11, PTCH2, G0S2, CAMK4, ZNF318, TRIP12, FBXO36, HIBADH, TMEM184B, SYT2,
ATP5PO, AK2, SNX33, CCNT1, DNAJC27, ACOT2, AP2B1, SLC15A3, TAMM41, BRWD1, LMBR1, ZNF8, TRAPPC3, GJA5, ORAI1, SLC38A12, NAT9, JRKL, CCDC82, MYADM, SNX8, ZFYVE1, FYN, ADCK5, CACNB4,
SMG9, LEKR1, NREP, CHRNA7, APPBP2, RASA1, SSBP1, PPP1R11, VANGL1, TAF6L, DDX50, SLC30A6, PRRT2, MAP3K10, NUDT3, PTBP2, STAT6, EIF4A1, ZNF451, WHR1, FRA10AC1, DXO, TRIB1, NKX2-5, FUS,
KAT7, REM2, PANK2, PINX1, PCBP2, RAB8A, ITGB1BP1, CPSF3, KDM1A, RAPGEF6, KMT2E, MFN2, GABPA, ATP5PF, WDR74, NACAD, DRC9, DRC8, PDZD4, SRCAP, LOC730183, GPSM1, FKBP5, RABGAP1L, ZNF423,
SP1, SPATA1, GNG5, ZNF558, FAM234A, NUMBL, PPM1D, NUP214, CARNMT1, C2orf42, CXADR, BRD3OS, ZSCAN20, RTN4R, DICER1, CLTC, OTUD4, HACE1, KBTBD6, SNX11, SLFN11, E2F6, RNF19A, DDX59, PCOTH,
MIPEP, ZNF674, STARD9, MBD1, ZMYND12, PPCS, IL17RD, CCDC30, ARPC3, MET, RPRD1A, ZNF345, SPATC1L, ITGB8, EGR2, PTPN4, MGAT5, IL4I1, AKAP11, DCAF7, USP27X, KRI1, ATXN7L2, HSPA8, HECTD2,
ZNF584, TK1, EEF1A1, TBC1D5, P4HTM, KCNA3, TMPO, CFAP20, THRB, ARHGAP19, SLC35B3, RELL1, CLP1, DSC3, NUP107, CD2BP2, PBLD, HNRNPH3, TXLNA, RNF168, TIMM17A, SYNGR4, KCND1, PLEC, TXLNB,
EHBP1, MINDY2, CLMN, KIFC1, PRKCI, RPS6KA2, CCDC91, PIP4K2B, GADD45B, OSBPL2, BBLN, GLYCTK, FOXD3, RNF145, PARD6B, SLC16A9, SYNCRIP, PTPN12, CNIH3, GM2A, FAM222B, MAMSTR, AK3, MPP1, GOLIM4,
UBXN1, TRAPPC9, RGCC, TMEM131, C1orf21, SZRD1, ATXN2L, HADHB, HADHA, PAX2, SLC2A5, SCN3B, PDP1, SH3RF3, MARK1, FAN1, BPHL, ZNF529, FAM162A, MIX23, MAPT, ZNF432, ANXA7, CEP112, CAPN7,
THUMPD3, TIGD1, EIF4E2, STYX, RNF32, PSMD9, HPD, MIER1, ARF3, KPNB1, KLHDC10, GGA1, SIVA1, KNOP1, ITSN1, CRYZL1, SELENOH, MICA, GPBP1, HS6ST1, ACADM, NUCB2, HERC1, CFAP276, MCCC1,
ITGA4, ATP2B4, MAPK1, FRK, TPBGL, ARRDC4, LOC730098, ZNF181, PPP4R3A, SELENOW, AHCYL2, TPMT, KDM1B, CLSTN3, NF1, DCLRE1B, AP4B1, PKD1, ZNF260, MAFF, THOC3, GLDC, CEP63, ANAPC13, LRFN2,
GSPT1, ATAD3A, PGLS, CA13, RELA, PWWP2A, ICE2, STAT1, PPP1R3F, CFAP298-TCP10L, CFAP298, SYT7, SKIL, NR3C1, NOL7, TRIM36, TSHZ2, RFX3, DIMT1, LSR, SLC6A15, RBPJ, MAP3K3, RIMKLB, CCER2,
HSD17B4, NADK, RNF227, PRR19, PAFAH1B3, KCTD3, THAP12, TADA3, GVQW3, ARPC4-TTLL3, ARPC4, OARD1, NFYA, DNAJC28, TIAM1, AHNAK, BCAR3, SCYL3, INTS7, DTL, ZNF223, CCL3, SEPTIN7, TSC22D4, BAIAP2,
TBC1D10C, ZCCHC3, DSE, IST1, DYRK1B, CD164, ATXN3, TCF19, CCHCR1, SLC16A2, PEF1, NEIL2, MAPK6, AHCYL1, IREB2, DNAH14, DYNLRB1, GATA6, CASP2, TXNL4A, SHISA7, NCKAP5L, DCHS1, TIPARP, RBFA,
HIC1, ANGEL1, ADAM17, DNAJB12, UBL4A, ETV4, HMGCR, ADSS1, RPS19, SLC30A7, EXTL2, ACCS, PTGES, PJA2, CENPW, AP3B1, SMAP2, MARVELD3, CIC, HHEX, ICE1, STX11, REX1BD, TBC1D2B, NFATC2IP,
HMGN2, PRMT1, RPL7A, MED22, ERCC6L2, TOMM70, TMEM229B, LNP1, RTTN, CRYM, COPS7B, ACAA2, PILRA, CCDC42, TMEM250, SLC4A2, AURKAIP1, GADD45A, ABCD3, FRMD4A, SMG7, C22orf31, ZNF3, SKAP2, PDHA1,
SZT2, MED8, FBXO17, SHISA5, CASP9, ZFHX2, NOS1AP, LGALS14, COX8A, SDC3, PRRC2A, SDC4, CSK, HSP90B1, HES1, CCDC9, CSRNP2, ZSCAN31, CNOT3, COL14A1, ZFP62, CUEDC1, CWF19L1, ZEB1, NUP155,
LBH, NHSL1, SERPINB8, NR4A1, SEMA4B, THRAP3, CRELD1, SPPL3, RPL26, PDE4A, RUMY1, SLC22A23, TRDMT1, TAF1B, TMED7-TICAM2, TMED7, POLR3D, PDCD11, ATP5MK, TMEM37, LMLN, AJUBA, VAPA, METTL16, CAMSAP1,
TMEM87B, PNPLA8, ZBTB17, SERPINE1, ZNF891, ZNF10, NCOA7, DNAI4, CAMKK1, SVIL, EIF1B, FAM111A, ZNF398, PAF1, APC2, TYROBP, PRPF4, CDC26, RAB43, NDUFB6, RBBP9, SLC11A2, FBXO7, H3C15, H3C14,
SEMA6A, TRPV3, CSNK1G2, MDM2, MAP6D1, SMARCC1, SPRING1, RNFT2, USPL1, HMGB1, WDR25, WARS1, RPL37, PAK1, EDC4, FANCA, NFE2L1, SPRY3, BACH1, UBN2, ADAM15, WNT1, TMEM181, PHLPP1, MFF,
POLR3E, CDC23, CIROZ, ARID1A, SLC9A8, FNTA, NAPA, ZNF799, APRT, TEDC1, SP4, MPRIP, RPP30, EID2, GTPBP3, WWTR1, DDR1, PIK3AP1, AGTRAP, SCAMP1, COMMD6, SLC60A1, IPO13, GPR37, SIRT5,
TRAPPC8, RNF43, PRRX2, PLEKHG1, CZIB, SLC39A13, HOXD1, ZFP69, UTP4, UMAD1, SPATA24, DERPC, CHTF8, GGPS1, ARID4B, COQ8B, ZFAND4, FAM3C, ZSCAN5A, TBX6, SLF2, PIAS1, EED, ST3GAL5, C1QL4,
TICRR, TARS1, POLR3B, PLEKHG6, KIF20A, CCDC34, BRD8, NCAPH2, LMF2, HELZ, ZFAND3, ELAPOR1, ARFGAP2, STAT2, MLLT10, CPN2, ATP1A1, RCC2, PAIP2, SKA2, PRR11, CRKL, YY1AP1, DAP3, ESPL1,
ARHGEF12, DDAH1, CSNK1A1, SLC25A42, KCNAB2, SERTAD1, PTCH1, OSTC, RCOR1, CPNE8, LRIG1, LZTS2, C19orf53, CCR1, OMA1, DAB1, ANTKMT, ZNF382, PPP1R12A, CORO1C, WBP4, GLRX2, ELF1, CASP3, AMN1,
SNX21, NCF2, ZBTB33, VASP, ZNF652, MAPK15, GLO1, TMED2, JDP2, CATSPERG, SLC37A2, SETD5, SLC12A2, ZC3H15, BCL2L13, YES1, IPO11, KDM4B, RPAP3, KDSR, TUSC3, DYNC1I1, DACT1, MNT, HAX1
